Term: alpha-mannosidosis
Species: Homo sapiens
Database: DISEASES (Jensen lab), knowledge channel; confidence from 1 to 5
Description: A lysosomal storage disease that has material basis in deficiency of the alpha-D-manosidase enzyme resulting in the impairment of cell function from a build up of complex sugars derived from glycoproteins in the lysosome.
Identifier: DOID:3413
Synonyms: alpha-D-mannosidosis; alpha mannosidase B deficiency; alpha-mannosidase deficiencies; alpha-mannosidase deficiency; alpha-Mannosidoses; alpha-mannosidosis, type I
Parent terms: is a Mannosidase Deficiency Diseases

Genes annotated directly (1):
- MAN2B1 (mannosidase alpha class 2B member 1): confidence 5, MedlinePlus
